GO term: Rab geranylgeranyltransferase activity
Species: Danio rerio
Database: Gene Ontology annotations
Description: Catalysis of the reaction: 2 geranylgeranyl diphosphate + protein-cysteine = 2 S-geranylgeranyl-protein + 2 diphosphate. This reaction is the formation of two thioether linkages between the C-1 atom of the geranylgeranyl groups and two cysteine residues within the terminal sequence motifs XXCC, XCXC or CCXX. Known substrates include Ras-related GTPases of a single family and the Rab family.
Identifier: GO:0004663
Synonyms: geranylgeranyl-diphosphate,geranylgeranyl-diphosphate:protein-cysteine geranyltransferase activity; GGTase-II activity; GGTaseII activity; protein geranylgeranyltransferase type II activity; Rab-protein geranylgeranyltransferase activity; RabGGTase activity
Parent terms: is a protein geranylgeranyltransferase activity
Aspect: molecular function
Evidence codes: IBA biological aspect of ancestor; IEA electronic annotation

Genes annotated directly (2):
- ptar1 (protein prenyltransferase alpha subunit repeat containing 1): contributes to, IBA
- rabggta (Rab geranylgeranyltransferase subunit alpha): enables, IEA
